# NONHSAG003824

Organism: Homo sapiens
Source: miEAA, NPInter mature

microRNAs (6):
- hsa-miR-143-3p
- hsa-miR-219a-5p
- hsa-miR-4770
- hsa-miR-4782-5p
- hsa-miR-6088
- hsa-miR-877-3p
